# SW1463

Organism: Homo sapiens
Source: Enrichr library DepMap WG CRISPR Screens Broad CellLines 2019
Set type: genes whose CRISPR knockout reduces the fitness of a cancer cell line
Resource: https://depmap.org/

Genes (355):
ABCB10 ABHD17A ACD ACOT12 ACOX1 ACTR3 ACTR5 ADAR ADPRH ADSS2 ALG12 ALG8 AMD1 ARID2 ARPC2 ARSA ASB6 ASF1A ASF1B ASH2L ATG9A ATP5MC1 ATP6V0D1 ATXN7L3 BBLN
BIRC6 BLOC1S2 BORCS5 BRAT1 BRD7 BRD8 BTBD9 C1QTNF1 C22orf46P C6orf15 C8orf33 CAMLG CAND1 CAPN9 CBFB CCDC137 CCDC32 CCNC CCP110 CDC25B CDCA3 CDK2AP1 CEACAM6 CEBPB CENPF
CENPP CEP152 CEP68 CEP97 CFAP410 CHD1 CHKA CHRNG CHTF18 CIZ1 CLK2 CLPX COIL COPS9 COQ5 CS CSDE1 CSTA CTAGE9 CTC1 CTNNB1 CYB5R4 CYFIP1 CYP4F11 DDN
DDRGK1 DDX19B DDX39B DERL2 DET1 DGCR8 DMKN DMTF1 DNAJB11 DNAJB12 DNAJB6 DNAJC21 DNM1 DPH1 DPH2 DPPA2 DPPA3 DUOX2 DVL3 DYNLT1 EAPP EEF1E1 EFR3A ELF2 EML2-AS1
EPC1 EPC2 EXOC2 FABP5 FADD FAM161B FAM193B FAM219A FASN FBXL14 FBXO7 FBXW11 FDX1 FDX2 FERMT1 FIG4 FIS1 FLII FNDC11 FOSL1 FOXL2 FOXM1 GAB2 GABPB1 GAPVD1
GDI2 GFPT1 GGT1 GIGYF2 GLRX3 GOLGA2 GOLGA6L10 GOLGA6L6 GOLGA8N GOLGA8R GP1BB GPAT2 GPATCH1 GPHRA GPI GPR137 GRINA GTF2H2 H2BC3 H3-3B HES7 HMCES HNRNPD HNRNPUL2 HROB
IGSF3 ILK IMPA2 IMPDH1 INO80B IPO5 IRS2 ITGAV ITGB5 ITPA KCNJ4 KCNK4 KCTD10 KIF18B KIF27 KLF7 KMT2D KMT5A KNTC1 KRAS KRT17 KRTAP5-9 KRTCAP2 KRTDAP KXD1
LCE1E LCN10 LGALS9B LIG3 LIMS1 LIN37 LIN52 LIN54 LLPH LRRC57 LSM10 LST1 LTB4R2 LYRM2 MAP2K7 MAP3K11 MAP3K7 MAPRE1 MATR3 MCM8 MED24 MED25 MEN1 MGAT1 MINDY2
MIX23 MNT MROH1 MRPL51 MSL1 NANOG NBPF15 NCOA4 NCOA5 NEK1 NEMF NIPAL2 NKX2-5 NMNAT1 NSRP1 NUP50 NXT1 OGA OGDH OGFR OR1E2 OR2A1 OR5H1 OST4 OXLD1
PARD6B PARL PARP10 PCDHA4 PDCD6IP PDCL PEX1 PEX26 PEX6 PFAS PITRM1 PLEKHN1 PLGLB2 PMM2 POLQ POTEI PPIAL4D PPME1 PPP1R14B PPP6R3 PRKCI PRODH2 PRP4K PRRC2C PSMF1
PTAR1 PTDSS1 PTMA RAB10 RAB18 RAC3 RAMAC RASL10A RBX1 RELA RFWD3 RILPL2 RNASEH2A RNF103 RNF139 RPUSD2 RRAGA SACK1H SDF2L1 SDHAF1 SEPTIN2 SERF2 SET SLBP SLC16A5
SLC25A1 SLC25A28 SLC4A5 SLC7A1 SNAP29 SNAPIN SOX10 SOX9 SPAG5 SPDYE1 SPG21 SPICE1 SPINT1 SPRING1 SQLE SREBF2 SRRD STAMBP STN1 SYNCRIP TAF13 TAX1BP1 TBL1XR1 TCF7L2 TEPSIN
TIGD1 TIPRL TLCD1 TLK2 TM7SF2 TMCO6 TMED10 TMEM165 TMEM177 TMEM240 TMEM64 TNXB TRAF2 TRAPPC9 TREML2 TRIM49C TRIP12 TRIP13 TSC22D2 TUBB4B TVP23C TYW1B TYW2 UBA6 UBE2Z
UBQLN1 UBR3 UGP2 UMPS UPF3A UQCC2 USH1G USP6 VAC14 VCPIP1 VDAC1 VPS16 VPS37B VPS39 VPS4B VPS8 WBP1L WDR5B WRAP53 XRCC1 XXYLT1 ZBTB2 ZC3H11A ZFTRAF1 ZNF133
ZNF383 ZNF384 ZNF506 ZNF638 ZNF85
